Hyperlipidemias
Homo sapiens, Harmonizome dataset HuGE Navigator Gene-Phenotype Associations

Set type: phenotype
Association: gene-phenotype associations by automated GWAS curation
Measurement: genetic association by text-mining

Genes (163):
SREBF1, REN, SPINK1, ATP2B3, LTA, MTAP, DENND1A, APOA5, IL6, MTR, IFNG, HCG26P1, SDC1, RGS2, LIPC, ICAM1, ABCG5, ATP2C2, ATP2B4, PLTP, COQ2, PPARA, CYP2C9, ESR1, DMPK,
RYR2, APOA2, ADRB3, APOA1, ACE, DISC1, LRP2, LCAT, CPT1A, OSBPL9, ENPP1, F13A1, LMNA, CPT2, APOA4, HNF4A, PYGM, ATP2A2, PON1, SLCO1B1, ALOX5, SERPINE1, HTR7, HTR3B, ABCG1,
CYP2D6, KCTD10, ESR2, RXRB, NOS3, ABCA1, BRCA1, CYP7A1, GAL, MMAB, SCARB1, F7, CYP2C8, RYR1, ATP2A1, THADA, TNF, NR3C1, ACSM3, ABCG8, DMD, PRSS1, GAA, NR1H4, LPL,
FAS, CEBPA, SULF2, CEL, CDKN2B, CDKN2A, ATP2C1, PPARG, ACACB, CYP3A4, ACAT2, MVK, RET, FDFT1, CYP3A5, SCAP, TGFB1, SLC27A1, MTTP, FABP2, HMGCR, SLC10A1, PIK3C2G, VDR, IL10,
SLC12A3, ADRB1, WNK4, ATP2A3, UBL5, MMP3, NPY, APOE, IL1RN, LDLR, APOC3, F5, CYP3A51P, ATP2B2, TCF7L2, CPT1B, ADRB2, CDC73, BRCA2, SREBF2, RXRA, LHCGR, AGTR1, ADIPOQ, NEDD4L,
AMPD1, RBP4, APTX, CXCL12, AGTR2, SELP, CDH13, F2, ITGB3, ACAT1, RMDN1, CETP, SOAT1, AGT, MYLIP, RYR3, NPC1L1, APOC1, APOC2, APOB, ABCB11, AS3MT, FOXC2, PPARD, CAV3,
AQP4, ACACA, GNB3, LEPR, PRDM16, ATP2B1, PLAGL1, F8, CDCP1, CFTR, ABCB1, ACP1, MTHFR
